Disease: autosomal dominant nonsyndromic hearing loss 68
Species: Homo sapiens
Database: GenCC gene-disease validity submissions
Identifier: MONDO:0014740

Genes (1):
- HOMER2 (homer scaffold protein 2): moderate (autosomal dominant, Ambry Genetics); strong (autosomal dominant, Labcorp Genetics (formerly Invitae)) PMID:25816005 PMID:30047143; strong (autosomal dominant, PanelApp Australia) PMID:25816005 PMID:30047143
